CISH (Homo sapiens): relations recorded in MSigDB transcription factor motif sets

CISH has its expression controlled by GATA1; HOXA9; HSF1; HSF2; LEF1; MEIS1; SP1; STAT1; STAT3; STAT4; STAT5A [PMID 8665850, 11245630, 11867689, 14627821, 27423467]; STAT5B [PMID 8665850, 11245630, 11867689, 14627821, 27423467].